# negative regulation of protein serine/threonine kinase activity

Organism: Rattus norvegicus
Source: Gene Ontology annotations
Aspect: biological process
Evidence codes: ISS sequence or structural similarity

Any process that decreases the rate, frequency, or extent of protein serine/threonine kinase activity.

Genes annotated directly (1):
- Cdk5rap3 (CDK5 regulatory subunit associated protein 3): involved in, ISS

Further genes annotated to more specific terms (7):
- Pdcd4 (programmed cell death 4)
- Dnaja1 (DnaJ heat shock protein family (Hsp40) member A1)
- Apc (APC regulator of WNT signaling pathway)
- Lyn (LYN proto-oncogene, Src family tyrosine kinase)
- Cdk5rap1 (CDK5RAP1 mitochondrial tRNA methylthiotransferase)
- Rgs14 (regulator of G-protein signaling 14)
- Mapk8ip1 (mitogen-activated protein kinase 8 interacting protein 1)

Identifier: GO:0071901
Parent terms: is a negative regulation of protein kinase activity; is a regulation of protein serine/threonine kinase activity
Child terms with annotated genes: negative regulation of MAP kinase activity (6); negative regulation of cyclin-dependent protein serine/threonine kinase activity (2)
